# ZNF81 (zinc finger protein 81)

Organism: Homo sapiens
Source: ChEA3 tissue library, hematopoietic
Content: genes co-expressed with the factor in samples of this tissue

Co-expressed genes (300):
RP11-112L18.1, RP11-439E19.6, CIMIP7, LRRC31, OR12D3, CDK2AP2P3, GTSF1L, CTD-2020P22.1, PHB1P16, OR4C3, RP11-566H16.1, OR2A14, IGLVIV-53, UQCRBP3, BX842568.1, RP11-341D18.6, RPL5P19, PIH1D2, CRISP1, PTGER4P2, CDK2AP2P1, OR4C46, TRPV4, AL353997.11, DHX57,
OR8J3, RP4-604G5.3, NOX5, AC140725.8, RP11-589M2.1, OR4C7P, YME1L1, RP11-362I1.2, USP9YP9, TRIM75, CDK2AP2P2, KRT18P8, RP11-75L1.6, RP11-554D14.1, AC027612.3, PLEKHA3, RP11-234P3.4, RP11-382F24.1, CHI3L2, HTR1E, LA16C-2F2.5, TAF1A, CGB2, RP11-405F3.2, ATP2C2,
MAGI1, AC068042.1, GPR158, KRT17P5, OR1S2, PDPK2P, OR1X5P, AC010894.4, CIR1P3, RP11-434D2.11, DNAH11, BAZ2A, KRT18P10, RP3-521E19.3, ZSCAN4, UGT2B27P, TRAV12-3, HCFC2, OR51D1, HHLA2, TMPRSS11BNL, ANKRD33, OR1S1, KDM4E, LL0XNC01-220B11.1,
ARHGAP5, TTLL4, MDH1B, GRK1, ZNF771, SLCO1C1, RP11-119H12.4, RP11-492D6.3, AIRE, HAVCR1, TMED3, ALMS1, RP11-259G18.2, MAEA, KRR1, PRELID3BP1, SPATA2P1, OFCC1, MTCO3P43, ASCL1, NIPA2P1, OTOGL, RP11-313I2.5, OR5P1P, OR10K2,
CH507-210P18.3, HEMK1, NXNL2, SHISA9, CCNYL2, GSDMC, KRTAP21-1, OR4G2P, RP11-690I21.1, CAPN7, GGTA1P, RP11-632K21.6, RP11-632K21.7, RP11-511P7.4, CTD-3066C23.1, DPRXP2, L3HYPDH, NIP7P3, BCAS4, ZFP30, AL691477.1, PSPH, ADIPOR2, PDPK1, CKAP5,
PNPLA3, GAL3ST4, SLC16A10, RP5-849L7.1, DMTF1, BPIFB5P, RP11-1166P10.1, TPGS2, GGT5, ARFGEF3, AC006994.3, TMSB15A, RP11-60C6.6, ALPK1, AC002429.5, BNIP3P35, RXYLT1, RP5-905H7.10, RP11-428G5.7, CTC-512J14.5, GLIS1, RP11-720N19.1, GGT3P, GSTM3P2, DUX4L27,
RP11-480I12.2, RP11-170N16.1, FGD4, CYP27C1, L2HGDH, CNKSR3, PRKCH, FAM120C, KCNJ1, BEND2, KIF18BP1, SUCLG2P4, PSMC1P13, WDR17, FAM151B, RP11-108M12.2, XKR9, MIX23P5, OR2A9P, DYDC2, ABCA13, SLC22A9, LHFPL5, DNAL1, RP3-428A13.1,
ABCC2, PCDHB13, CFLAR, SHROOM4, RP1-6P5.2, MTATP6P19, KRT18P67, RP11-73E6.2, COMMD7, HSPE1P23, PPP2R2B, ADAMTS17, LHX8, CACUL1, NAGPA, WFDC3, MRPS11P1, PARP11, KIAA1671, PTCHD4, ZNF224, CBX3P8, FAM181B, ACOT11, RP11-111M22.2,
ABHD12B, XXBAC-BPG111L9.8, RP4-614C10.3, MUC15, STPG4, AC092664.1, RP11-296P7.4, PCDH11Y, ONECUT3, RPRML, CTD-2021A8.2, UTS2B, RTEL1, H2BP6, TIGD1, FAT4, RP13-228J13.5, ABCC9, TSPYL4, MTND4P5, GORASP1, ZNF326, WTIP, ODF2L, GLT6D1,
ANXA10, YWHAH, RPL7L1P11, GM2AP1, DDN, POLR2J2, MRPL47, RP11-652G5.2, AC004899.3, KIF4B, PODN, GLIPR1L2, ZNF567, PPP2R2C, CA14, ZNF829, MS4A18, TXNDC8, BAGE2, CCDC198, JAM2, SLC35F1, NAGS, VPS13C, UBE4A,
WDR45, UBAP1L, PARGP1, KCNA7, RP11-345F18.1, POLR3A, ATG4AP1, XAF1, OR11H1, ADAR, RAP1A, ZNF445, GRSF1, MAP3K15, PUS7L, NXPE2, GABRR1, RORB, AGAP7P, DGAT2, TICRR, KRTAP9-6, SFTPD, SPRING1, MON2,
SHC4, APELA, OR55B1P, RP11-20P5.2, OAF, ASTN2, PCDHA5, LAMB4, ADAMTSL3, RP11-667K14.8, ERCC6, NBPF5P, RGS12, OR7E31P, SHANK1, RYR2, DYNLL1P4, CYCSP17, DGCR8, GPR157, MED28, CCDC172, C16orf78, C8A, GPR37
